GO term: negative regulation of constitutive secretory pathway
Species: Mus musculus
Database: Gene Ontology annotations
Description: Any process that stops, prevents or reduces the frequency, rate or extent of constitutive secretory pathway.
Identifier: GO:1903434
Synonyms: down regulation of constitutive secretory pathway; down-regulation of constitutive secretory pathway; downregulation of constitutive secretory pathway
Parent terms: is a negative regulation of exocytosis; is a regulation of constitutive secretory pathway
Regulates: negatively regulates constitutive secretory pathway
Aspect: biological process
Evidence codes: IEA electronic annotation; ISO sequence orthology

Genes annotated directly (1):
- Rab33b (RAB33B, member RAS oncogene family): involved in, IEA; ISO
